GO term: RNA-directed RNA polymerase complex
Species: Macaca mulatta
Database: Gene Ontology annotations
Description: A protein complex that possesses RNA-directed RNA polymerase activity.
Identifier: GO:0031379
Parent terms: is a RNA polymerase complex
Child terms with annotated genes: nuclear RNA-directed RNA polymerase complex (1); TERT-RMRP complex (1)
Aspect: cellular component
Evidence codes: IEA electronic annotation

Genes annotated directly (1):
- TERT (telomerase reverse transcriptase): part of, IEA

Further genes annotated to more specific terms (1):
ZNFX1
